Organism: Homo sapiens
Source: Enrichr library DGIdb Drug Targets 2024
Set type: protein targets of a drug or compound
Resource: https://dgidb.org/

Genes (10):
HTR2A FAAH TAAR6 CYP3A43 DRD2 MC4R DAOA RABEP1 HTR1A SH2B1

Gene set: ARIPIPRAZOLE
